Organism: Saccharomyces cerevisiae S288C
Source: Alliance of Genome Resources disease annotations
Evidence codes: IEA electronic annotation

Associated genes (2):
- UBR1 (E3 ubiquitin-protein ligase UBR1): implicated via orthology, IEA based on UBR1 (Hsa), Ubr1 (Mmu)
- UBR2 (putative ubiquitin-protein ligase UBR2): implicated via orthology, IEA based on UBR1 (Hsa)

Disease: Johanson-Blizzard syndrome
A syndrome that involves abnormal development of the pancreas, nose and scalp, with mental retardation, hearing loss and growth failure. It is inherited in an autosomal recessive manner.
Identifier: DOID:14694
Synonyms: ectodermal dysplasia-exocrine pancreatic insufficiency; JBS; malabsorption-ectodermal dysplasia-nasal alar hypoplasia; nasal alar hypoplasia, hypothyroidism, pancreatic achylia, and congenital deafness; nasal alar hypoplasia, hypothyroidism, pancreatic achylia, congenital deafness
Parent terms: is a autosomal recessive disease; is a sensorineural hearing loss; is a imperforate anus; is a intellectual disability; is a exocrine pancreatic insufficiency; is a hypothyroidism; is a ectodermal dysplasia; is a syndrome; is a Growth Disorders
